HOXD4 (homeobox D4)
Homo sapiens, ChEA3 tissue library, circulatory

Content: genes co-expressed with the factor in samples of this tissue

Co-expressed genes (300):
AC009336.19, HOXA4, HOXA9, MEX3A, HOXA6, HOXA11, JAG2, MAP3K11, WSCD1, CCM2L, DMTN, TAMALIN, CDH24, PBX2, HOXA10, TRAF7, HOXB7, NINL, SIPA1, SLC45A3, ADCY4, CMIP, PRKAR1B, NUDT14, DAB2IP,
MTA1, CCNJL, MARCKSL1, PLCG1, FIGNL2, NOS3, MATCAP1, NBEAL2, MAML3, ARAP3, ARHGEF15, GNAI2, HOXA7, NHSL3, COL18A1, TSPAN18, ESAM, CPSF1, SHROOM2, HOMER3, HOXB4, GPR162, GGA3, ARVCF, DOCK6,
INKA1, TSPAN11, HHEX, MYRIP, MOV10, TRIM47, RGL2, SHANK3, TAF1C, PURG, MAP4K2, ZSCAN16, EFCC1, HSPA12B, ADAM15, ALDH1A2, FAM78A, PPT2, RAB15, TIE1, FAM43A, ZNF358, SOX13, ABI3, PRR29,
PRPSAP1, RGS12, ZNF496, FLI1, ZFYVE19, LYL1, REC8, EPHB2, HOXB3, SLC25A29, MTMR9LP, XRCC1, CDH5, TAOK2, BMF, ZCCHC3, HOXD8, PIDD1, C20orf96, GIT1, ERG, JUP, CCDC88C, DGKZ, AC255361.1,
CASKIN2, OSBP2, CPLX1, HDAC7, HOXA2, REPIN1, NXN, PSORS1C1, PXN, RAPGEF1, FBXL19, SHC2, NEIL1, C1orf226, SF3A2, FGD5, THEM6, DDB2, SOX18, PLXND1, CRIP2, RNF44, KIF26A, CRACDL, HOXA5,
IGF2BP1, SELENON, ARHGAP27, MBOAT7, FHOD1, DYRK1B, SLC5A10, CAVIN2, PLXNB3, PLD2, SEMA6C, CARD10, LATS2, UBE2R2, SLC12A9, PRKD2, CYTH2, BAG6, TCF3, PACS2, ROBO3, PPM1F, TSPAN15, RHOJ, BBC3,
EFNA4, GIPC3, NYNRIN, LIMD2, TGFB1, RANBP10, NFATC1, EPHB4, ICAM2, SSBP4, NARF, CPNE5, ORAI2, TOP3B, SHE, C17orf58, TNFRSF14, ADAMTS18, NRROS, B3GNT8, APLN, RASIP1, NRP2, TMEM255B, MED24,
CIC, INPP5D, BCAM, BFSP1, CYYR1, UBN1, PRR14, CADM4, NRARP, FCGRT, USHBP1, CLDN15, TMEM94, DIPK1B, KANK3, PLEKHG4, FAM174B, PDGFB, FRAT1, PLAAT3, NHSL2, CLEC14A, HSD17B14, EML3, PATZ1,
SOX4, DEAF1, PRICKLE1, ELK3, GRAP, SLC29A1, HOXB6, PWWP2B, ERF, MVB12B, LDB2, TLE3, ZMIZ2, TMEM39B, TMEM79, HOXD3, MDFI, FBXL7, TLE2, AKAP8L, RNASE1, GDPD5, NUP62, SH2B3, NAA40,
WWTR1, SEMA3F, HSF1, ATXN2L, CAPN11, TSPAN9, HIP1, RHPN1, NOP53, ATXN7L3, SNN, MAPK12, GOLGA7B, TMEM44, PROCR, BCAR1, GIMAP1, TACSTD2, ZNF76, TMEM109, PRRG2, C1QTNF5, TTYH3, CAND2, SCX,
NOA1, ANKRD13B, FOXO6, OPRL1, PLEKHG5, BCL6B, DOK3, ISL1, TSC2, ARRB1, AGAP3, MMRN2, PLPP4, GRAMD1A, EMCN, ZMYM3, CCDC159, TM7SF2, GBGT1, DELE1, VWCE, TCN2, ZNF524, GNB3, ZNF618,
SOX7, PNPLA6, TDRD10, TIPE1, ADAMTS7, LDB1, SH2D3C, BEND7, ZNF521, RNPEPL1, RNF208, SAMD10, ADAMTS7P1, GATA3, MDK, RAB11FIP3, JPH4, ARHGAP17, TXNRD2, AP2A2, ZNF74, MIF4GD, HDAC10, GATA2, TBX1
